Set: Reperfusion Injury
Species: Homo sapiens
Database: Harmonizome dataset HuGE Navigator Gene-Phenotype Associations
Set type: phenotype
Association: gene-phenotype associations by automated GWAS curation
Measurement: genetic association by text-mining

Genes (13):
ACE, C3, CFH, ERCC2, GSTM1, IFNG, IL10, IL6, MBL2, OGG1, TGFB1, TLR4, TNF
